Compound: CEFOPERAZONE
Species: Homo sapiens
Database: Probes & Drugs

Targets (16):
- DACA: inhibitor
- DACB: inhibitor
- DACC: inhibitor
- FBXO3 (F-box protein 3): biochemical pActivity 4.7
- FFP: biochemical pActivity 4.8
- FTSI: inhibitor
- GSR (glutathione-disulfide reductase): biochemical pActivity 4.43
- MAPT (microtubule associated protein tau): biochemical pActivity 4.72
- MRCA: inhibitor
- MRCB: inhibitor
- MRDA: inhibitor
- PBPB: inhibitor; covalent
- PDE3A (phosphodiesterase 3A): biochemical pActivity 5.02
- SLC22A11 (solute carrier family 22 member 11): cellular pActivity 5.55
- SLC22A6 (solute carrier family 22 member 6): cellular pActivity 6.68
- SLC22A8 (solute carrier family 22 member 8): cellular pActivity 5.72
